Organism: Homo sapiens
Source: Harmonizome dataset GeneRIF Biological Term Annotations
Set type: biological term
Association: gene-biological term associations from literature-supported statements describing functions of genes
Measurement: association by literature curation

Genes (38):
ABCA1, ADM, AGXT, ANGPT2, AVP, BRCA2, BTK, CHI3L1, COMT, CRP, CYP19A1, CYP2D6, DPP4, ENO2, F5, FABP3, FN1, G6PD, GFAP, GPX1, HFE, HSPA1B, HSPA1L, IGF1, IGFBP3,
IL18, JAK2, MBL2, MEFV, NPPB, NR3C1, OPRM1, PTX3, S100B, TLR4, TNNI3, TNNT2, VEGFA

Gene set: hospital
